Gene set: Coronary Artery Disease
Species: Homo sapiens
Database: Harmonizome dataset HuGE Navigator Gene-Phenotype Associations
Description: An artery disease that is characterized by plaque building up along the inner walls of the arteries of the heart resulting in a narrowing of the arteries and a reduced blood supply to the cardiac muscles. (Human Disease Ontology, DOID_3393)
Set type: phenotype
Association: gene-phenotype associations by automated GWAS curation
Measurement: genetic association by text-mining

Genes (834):
ADH1B, PRKAG1, CIMT, NPR3, CSF2, NFE2L2, AMPD1, FADS2, IL23R, ZFHX3, NPC1L1, ALOX5, CUBN, FCGR3B, CDKAL1, FES, OS9, PROC, ADRA2B, ADORA2B, FOXO1, DPP4, FADS1, UMOD, APOB,
PRKCH, ESR2, PLA2G4A, XRCC4, CARMIL1, SUMO4, SLC7A6, KCNE1, LPA, GATA4, FADS3, ESR1, ITGA2B, GHSR, DRP2, CMA1, MACROD2, CCR5, CAPN5, BRINP3, FCGR2A, RGS9BP, MSRA, NEXN, IL1R2,
GPX3, PLA2G7, MS4A2, KNG1, SLC22A11, FUT2, GSTA1, PROCR, APLN, LAMA4, SULT1A1, ADD1, CCL21, CETP, CCL11, UCP1, RGS9, ABCC6, TCN2, IGF2BP2, ABCG8, SERPINB2, CYP11B1, PRORP, PRKAB2,
MPO, MYRF, CCR2, MTAP, AGT, SMAD3, APPL1, HLA-DQB1, AGER, CAMLG, HMGCR, MYB, SIRT1, PBX4, CHUK, GJA4, ACHE, C4B, ZDHHC1, F2RL3, NT5C2, PECAM1, KCTD10, MYBPC3, TCN1,
GHR, MYO6, EPHX2, DOCK1, LIPA, ITPKC, PLA2G5, IRAK1, NR2F2, CD36, SERPINE1, UGT1A12P, SCARB1, GCLM, STK32B, SOD2, ABCG4, ALOX15, ARID5B, TNC, ECE1, FGA, LIPG, ACTA1, HMOX1,
CLU, ALDH2, ELOVL2, KRT5, BCL7B, MMP9, ESYT3, IL5RA, C4A, HNF1A, VCAM1, GLO1, PDE4D, DCTN5, USF1, THBD, ERCC2, DMPK, GNB3, KL, TDRD10, MMP13, IFNG, MT-TK, NPR1,
FEM1A, ABCA1, CCL2, TBL2, APOM, IL17A, TPO, IRAK2, ADH1C, AARD, TFPI, CPS1, IL33R, OGG1, IGF1R, DPEP1, NOS2, HMGCS2, APOA4, PSMA6, MSR1, TCF7L2, MTHFD1L, MEFV, GALNT4,
CYP2C19, JAK2, FOLH1, GLS2, SLC17A1, CDKN2A, AKR1C1, PDGFRA, PHGDH, FAS, ABCA4, NOS3, MIR499A, MMACHC, IFNGR1, P2RY1, MMUT, CD93, CCL5, SOAT1, NAA25, ALPL, GUCY1A1, RETN, ADRB3,
FASLG, GCG, INSIG2, PCSK9, PDZK1, ZNF385B, MBL2, CYP2C8, CASP1, LGALS1, MYLIP, BHMT2, C5AR2, FCGR2C, CYP1A1, IL16, HLA-DRB1, SREBF2, SPP1, MIR146A, CYP2E1, CXCL10, ADAM17, KALRN, ATG4C,
APLNR, IL9, IVD, CILP2, HAP1, SLC22A1, KCTD1, CALU, SELPLG, PRODH, SORCS1, KLHDC1, TF, ANGPTL4, PTGR1, PRKAA1, AGPAT3, NFKB1, KCNJ11, CXCL9, TSBP1, CFHR3, CSMD2, APOC4, NPPA,
CHIT1, INAVA, S1PR2, MSH3, NCF1, HLA-G, COL4A2, MMP12, SLC7A13, AR, GSTP1, SHBG, BCHE, SELP, FBXO38, FTO, TGFB2, RXRA, GPD1L, ABCG2, CDKN2B-AS1, GMPR, C3, APOC1, MRAS,
TNFRSF1B, INSIG1, NR1H4, NFKBIE, DDAH2, LTB4R, APOA5, MAP4K4, KLK1, NFKB2, PLTP, HP, S1PR1, COL11A2, CXCR3, ANGPTL3, PON1, NADSYN1, IL10, CRP, MMP3, PLPP3, VEGFA, GRIA1, MCPH1,
GPX1, CASQ2, CPB2, APOA1, TLR8, ALOX12, CYP3A5, TLL1, ADA, HFE, MRPL10, C11orf65, IL2, CYP7A1, UCP2, APOC3, HMCN1, LDLR, ADAD1, GSTM4, NDUFAB1, OLFML2B, CD40LG, CXCL8, CYP4A11,
NFKBIB, PDGFD, TNFRSF4, TNFRSF8, SLC17A2, CYP2D6, TNXB, CYP19A1, SMPD1, MGST3, HTRA1, KCNN3, ADRB1, SDC4, ADIPOR1, PHACTR1, LPL, TGFBR2, TDRD9, TLR1, SLC22A4, EDNRA, VAMP3, ACYP2, MMP1,
ACADM, SLC16A9, SLC22A3, MRTFA, ADM, PLEKHA1, SELENOS, BUD13, IL13, RNPEPL1, CACNA1C, PDGFA, ADAM33, SCAP, IL6, MASP2, MIA3, GSTM1, NR1I2, APEX1, IRS2, GSTT1, SLC2A4, SLC2A9, CLOCK,
PCSK1, ERCC6, PDGFC, GTPBP10, IL4, CXCR1, MT-ND2, CALM1, SLC39A8, GPR132, CYP4F3, HDLBP, FLT1, ROCK2, PPARGC1A, SPOCK1, PRKAB1, ST2, GCK, ZC3HC1, IL18, CACNA1H, SELE, HHEX, SLC17A3,
CX3CL1, LRP8, MMP8, PTPN22, PPIL1, PSRC1, GP1BA, GCH1, DHCR7, APH1B, NDST3, EGR3, BRCA2, CDH13, CDKN1B, PPIA, PON3, MLXIPL, CYBA, LMNA, PTGS2, CYP2C9, SERPINB1, VDR, CAPN10,
IGFBP3, TADA1, MIR196A2, GSTM2, C5, COL4A1, CARD8, LTB4R2, TNFAIP3, VWF, AGTR2, UCP3, CYSLTR2, HLA-A, OPLAH, CFHR1, TTC39B, CASP3, IFNAR2, CYP1A2, PTGER4, TGFB3, KIF6, GALNT2, C12orf43,
TP53, VAV3, CD40, CHI3L1, AP3B1, LRPAP1, HPS5, THBS1, KCNQ1, TMEM258, NAMPT, LCAT, PAX6, LGALS2, SAA1, CYP2C18, TLR4, MOK, CYP27B1, CNR1, FBN1, ITGA11, IGF2, DEGS2, IL5,
GHRL, SMARCA4, ABCG5, KCNJ8, IL1A, CFDP1, ZNF365, GRK4, NOX4, SLC30A8, ID3, FGG, TRIB3, F13B, ITGA6, FGB, M1AP, STX2, TIMP2, AFF1, CAMTA1, PRKAA2, GPX4, ADAMTS7, CANT1,
GCLC, MC4R, CCL19, ENPEP, GSTA4, CCR3, DHFR, ITGB3, KLKB1, ADRB2, TYMS, TCF7, STXBP5, FEM1B, APOH, SLCO1B1, CYP2J2, STEAP4, TGFB1, LIPC, CLPTM1L, IGF1, ABO, CCR7, CFH,
SIGLEC12, FUT3, EBF1, HLA-C, PPP2R2B, KCNK1, MARK2, BMAL1, ADTRP, HCG27, KCNK2, PPARD, APPL2, NQO1, COL1A1, HNRNPUL1, FGFR4, POFUT2, MYO7A, TLR7, SOD3, ITGA3, SLC6A4, ERBB3, GOSR2,
MGST2, TNF, SOD1, EMCN, CYP3A4, AHSG, NAT8, AGPAT4, HIF1A, KCNE2, LTB, TLR2, CAV2, IL12B, IL33, HMOX2, IGFBP2, APOE, AHR, NOS1AP, MMP7, PTGDR, ACAT2, OLR1, TNFRSF1A,
TRIB1, GSTM3, KCNH2, BRAP, PDYN, NR1H2, ADRA2A, ENPP1, MTFP1, EFEMP1, ACE, C2, TNXA, P2RY12, LACTB, SLC19A1, TERT, SDC2, CSF3, NCAN, GC, FAM135A, PRKAG2, IL1RN, PPARA,
MGP, ETFDH, ADIPOQ, XRCC1, MTHFR, SELL, PARL, FCER1A, PON2, AGTR1, TM2D1, BHMT, EDN3, CEL, LMAN1, ABCC1, MUC3A, MYLK, GCKR, IL6R, SLC16A10, IRS1, CKM, ELF5, SH2B1,
CTH, ATP5F1B, CR1, ATG9B, F12, PDGFB, CYP11B2, CX3CR1, ADA2, CD14, PTGS1, BCCIP, ZFAT, WWOX, DSCR10, CPE, MRPS6, TBXA2R, NR1H3, ACP1, SCNN1G, PRKAG3, NOD2, F13A1, ROS1,
PLA2G2A, GATA2, CCND1, IL4R, PPP1R3B, PPARG, SORT1, BDKRB1, MTRR, F2, ALMS1, POLB, HLA-B, ATM, REN, PTGIS, PRELID2, ENOSF1, SCNN1B, CYP2B6, RGS2, ABCB1, COG6, HDAC9, SCD,
ATP2A2, BLVRA, JCAD, AP1G2, LRP1, TLR9, POSTN, SCARA3, OLIG3, THBS2, CELSR2, ABLIM1, PDXDC1, CTLA4, SLC22A12, CBS, MAPK10, F5, NT5E, PTAFR, ADORA2A, VEGFB, GDF15, PTGER2, PLAT,
GJA5, MMAB, MIF, SCUBE2, BRCA1, GRHL2, GNAS, LTA4H, FCGR3A, LRP5, KLF14, NPC1, TONSL, LSAMP, IFNGR2, APCS, IL1R1, TBC1D4, IGF2-AS, SREBF1, NOS1, ADAMTS9, WDR12, NR3C1, ZFAND6,
MMP2, SLC5A3, IL12A, SOAT2, APOD, CD86, CYSLTR1, ADH7, HBB, MVK, AKT1, BDNF, IKBKG, GSTM5, GUCY1B1, WWTR1, MMP10, RAB3GAP1, DDAH1, ALOX5AP, ARHGAP31, NAT2, PRDX6, APOF, CLEC1B,
NPY, SH2B3, PEMT, HSPA1B, PEAR1, ICAM1, CYP24A1, CREG1, ZNF300, FBLN5, EDN1, MME, F7, TREM1, PALB2, SCNN1A, IL1B, FURIN, SERPINA1, UGT1A1, ZPR1, ITGA2, VKORC1, GP6, EIF4H,
BSN, CAV1, HNF4A, IGFBP1, SLC2A1, APOC2, F2R, CXCR2, ABCG1, TXN, SCGB1A1, LPAL2, CAT, THBS4, CDKN2B, BDKRB2, APOA2, CES1, LTC4S, WRN, AMPD2, GH1, CXCL16, XRCC3, SULT1A2,
SHMT1, CXCL12, NOD1, MTR, GSR, PARP1, HJV, ZNG1A, ACADS, NFKBIA, FMN2, FABP2, LRP6, CYP17A1, CSF1, ELN, ARMS2, ZGPAT, SIK3, INSR, AQP5, PAFAH1B1, FEN1, MGST1, SCN5A,
ACAT1, LTA, ITGB1, GSS, PTPN1, CNNM2, MEF2A, SEZ6L, GPR39
